GO term: Golgi medial cisterna
Species: Schizosaccharomyces pombe
Database: Gene Ontology annotations
Description: The middle Golgi cisterna (or cisternae).
Identifier: GO:0005797
Synonyms: Golgi apparatus medial cisterna
Parent terms: is a Golgi cisterna
Aspect: cellular component
Evidence codes: IBA biological aspect of ancestor

Genes annotated directly (2):
- ftp105 (Ubp5 interacting protein Ftp10): is active in, IBA
- gos1 (SNARE protein Gos1): is active in, IBA
